Organism: Rattus norvegicus
Source: Rat Genome Database disease ontology annotations
Evidence codes: ISO sequence orthology

Genes annotated directly (1):
- Capn1 (calpain 1): ISO from OMIM; ISO from ClinVar PMID:16199547

Disease: hereditary spastic paraplegia 76
A hereditary spastic paraplegia that has material basis in mutation in the CAPN1 gene on chromosome 11q13.
Identifier: DOID:0110821
Synonyms: autosomal recessive hereditary spastic paraplegia-76; autosomal recessive spastic paraplegia 76; autosomal recessive spastic paraplegia type 76; spastic paraplegia-76; SPG76; spinocerebellar ataxia, CAPN1-related
Parent terms: is a autosomal recessive disease; is a hereditary spastic paraplegia
